# hpn

Organism: Homo sapiens
Source: Harmonizome dataset GeneRIF Biological Term Annotations
Set type: biological term
Association: gene-biological term associations from literature-supported statements describing functions of genes
Measurement: association by literature curation

hepsin. This gene encodes a type II transmembrane serine protease that may be involved in diverse cellular functions, including blood coagulation and the maintenance of cell morphology. Expression of the encoded protein is associated with the growth and progression of cancers, particularly prostate cancer. The protein is cleaved into a catalytic serine protease chain and a non-catalytic scavenger receptor cysteine-rich chain, which associate via a single disulfide bond. Alternative splicing results in multiple transcript variants. [provided by RefSeq, Jan 2013] (NCBI Entrez Gene Database, 3249)

Genes (2):
- HPN (hepsin)
- LTBP4 (latent transforming growth factor beta binding protein 4)
